Organism: Caenorhabditis elegans
Source: GTRD 18.06
Method: at least one ChIP-seq meta-cluster of the factor in the promoter, -1000 to +100 bp from the transcription start site

Bound genes (97):
- adh-1 (Alcohol dehydrogenase 1)
- atg-9 (Autophagy-related protein 9)
- brc-2 (DNA repair protein brc-2)
- C08F8.13 (ncRNA)
- C08F8.2 (ATP-dependent RNA helicase SUV3 homolog, mitochondrial)
- C28G1.2 (Serpin domain-containing protein)
- C28G1.8 (ncRNA)
- C28G1.9 (ncRNA)
- C28G1.t1 (tRNA-Glu)
- C42D4.18 (uncharacterized protein)
- C49F8.10 (ncRNA)
- C49F8.11 (ncRNA)
- C49F8.8 (ncRNA)
- C49F8.9 (ncRNA)
- cls-2 (Protein CLASP-2;TOG domain-containing protein)
- D2023.1 (Cytochrome b5;Cytochrome b5 heme-binding domain-containing protein;Serpentine Receptor, class T)
- D2023.12 (ncRNA)
- dpsm-1 (MATH domain-containing protein)
- E01G4.3 (uncharacterized protein)
- epg-7 (Autophagy-related protein 11 C-terminal domain-containing protein)
- F01G4.6 (Phosphate carrier protein, mitochondrial)
- F09A5.11 (ncRNA)
- F21C10.10 (3-hydroxyacyl-CoA dehydrogenase NAD binding domain-containing protein)
- F22E12.10 (ncRNA)
- F22E12.9 (ncRNA)
- F22F7.7 (Gamma-glutamylcyclotransferase;glutathione-specific gamma-glutamylcyclotransferase)
- F25D1.10 (ncRNA)
- F26A3.4 (Protein-tyrosine-phosphatase)
- F44E5.4 (Heat shock protein 70)
- F44E5.5 (Heat shock protein 70)
- F52B10.3 (GPS domain-containing protein;G_PROTEIN_RECEP_F1_2 domain-containing protein;uncharacterized protein)
- F52D10.12 (ncRNA)
- F52D10.7 (ncRNA)
- F53F10.7 (ncRNA)
- F56H9.2 (30S ribosomal protein S16;Venom peptide)
- F58A3.6 (ncRNA)
- ftt-2 (14-3-3 domain-containing protein;14-3-3-like protein 2)
- gln-3 (Glutamine synthetase;glutamine synthetase)
- H18N23.2 (Protein phosphatase 1 regulatory subunit)
- imb-3 (Importin N-terminal domain-containing protein)
- K04C2.10 (ncRNA)
- K04C2.11 (ncRNA)
- K04C2.t1 (tRNA-Gly)
- K04C2.t3 (tRNA-Lys)
- K11D12.13 (BPTI/Kunitz inhibitor domain-containing protein)
- M01H9.3 (uncharacterized protein)
- M01H9.6 (ncRNA)
- M02F4.12 (ncRNA)
- M02F4.t1 (tRNA-Gly)
- M02F4.t2 (tRNA-Glu)
- mans-3 (alpha-1,2-Mannosidase)
- mbk-2 (Dual specificity tyrosine-phosphorylation-regulated kinase mbk-2)
- mdl-1 (Mad-like protein 1)
- met-1 (Histone-lysine N-methyltransferase)
- mir-4929 (ncRNA)
- mir-54 (ncRNA)
- mir-55 (ncRNA)
- mir-56 (ncRNA)
- mxl-3 (Protein mxl-3)
- nhr-35 (Nuclear hormone receptor family member nhr-35)
- nhx-4 (Sodium/hydrogen exchanger)
- panl-3 (PAN2-PAN3 deadenylation complex subunit PAN3)
- pfd-1 (putative prefoldin subunit 1)
- ppm-1.A (Protein phosphatase ppm-1.A)
- pqn-51 (Prion-like-(Q/N-rich)-domain-bearing protein)
- R03E9.7 (ncRNA)
- R07E3.4 (ADP/ATP translocase)
- R107.5 (uncharacterized protein)
- R31.2 (ANK_REP_REGION domain-containing protein;Ubiquitin-like domain-containing protein)
- rpc-1 (DNA-directed RNA polymerase subunit)
- sec-15 (Exocyst complex component 6)
- sir-2.2 (NAD-dependent protein deacylase sir-2.2)
- smk-1 (Serine/threonine-protein phosphatase 4 regulatory subunit 3-like central domain-containing protein)
- T02E1.9 (ncRNA)
- T03F7.14 (ncRNA)
- T03F7.8 (ncRNA)
- T05A12.7 (ncRNA)
- T07E3.4 (F-box domain-containing protein)
- T21B4.18 (ncRNA)
- T21B4.t1 (tRNA-Ile)
- T28B11.1 (F-box domain-containing protein)
- T28B11.12 (ncRNA)
- T28B11.13 (ncRNA)
- T28B11.14 (ncRNA)
- T28B11.17 (ncRNA)
- T28B11.18 (ncRNA)
- tub-2 (Tubby C-terminal domain-containing protein)
- unc-16 (JNK-interacting protein)
- W04A8.1 (BRCT domain-containing protein;protein-serine/threonine phosphatase)
- W04A8.2 (Ovule protein)
- W05B2.8 (ncRNA)
- Y43F8B.2 (GSKIP domain-containing protein)
- ZK1098.13 (ncRNA)
- ZK1290.22 (ncRNA)
- ZK1290.5 (putative oxidoreductase ZK1290.5)
- ZK470.2 (Growth-regulating factor;NUP50 domain-containing protein;uncharacterized protein)
- ZK829.7 (Enoyl reductase (ER) domain-containing protein)

Factor: mml-1 (BHLH domain-containing protein;Protein WBSCR14 homolog)
